negative regulation of vitamin D biosynthetic process
Macaca mulatta, Gene Ontology annotations

Any process that decreases the rate, frequency or extent of a vitamin D biosynthetic process. Vitamin D biosynthesis is the chemical reactions and pathways resulting in the formation of vitamin D, any of a group of related, fat-soluble compounds that are derived from delta-5,7 steroids and play a central role in calcium metabolism. Specific forms of vitamin D include calciferol (ergocalciferol; vitamin D2) and cholecalciferol (calciol; vitamin D3).

Identifier: GO:0010957
Parent terms: is a negative regulation of steroid biosynthetic process; is a negative regulation of vitamin metabolic process; is a regulation of vitamin D biosynthetic process
Regulates: negatively regulates vitamin D biosynthetic process
Aspect: biological process
Evidence codes: IEA electronic annotation

Genes annotated directly (3):
- NFKB1 (nuclear factor kappa B subunit 1): involved in, IEA
- SNAI1 (snail family transcriptional repressor 1): involved in, IEA
- SNAI2 (snail family transcriptional repressor 2): involved in, IEA
